# hereditary spastic paraplegia 88

Organism: Rattus norvegicus
Source: Rat Genome Database disease ontology annotations
Evidence codes: ISO sequence orthology

A hereditary spastic paraplegia characterized by infantile or early childhood onset of lower limb spasticity that slowly progresses with variable severity that has material basis in heterozygous mutation in the KPNA3 gene on chromosome 13q14.2.

Genes annotated directly (1):
- Kpna3 (karyopherin subunit alpha 3): ISO from OMIM; ISO from ClinVar PMID:25741868

Identifier: DOID:0070457
Synonyms: autosomal dominant spastic paraplegia 88; SPG88
Parent terms: is a autosomal dominant disease; is a hereditary spastic paraplegia
